Organism: Mus musculus
Source: Mouse Genome Informatics, Mammalian Phenotype annotations of single-gene genotypes

Genes whose perturbation gives this phenotype (5):
- Pou4f3 (POU domain, class 4, transcription factor 3): Pou4f3<tm1Rsd>/Pou4f3<tm1Rsd> PMID:8637595; Pou4f3<tm1Xia>/Pou4f3<tm1Xia> PMID:9256502
- Atp2b2 (ATPase, Ca++ transporting, plasma membrane 2): Atp2b2<tm1Ges>/Atp2b2<tm1Ges> PMID:9668038
- Slc12a2 (solute carrier family 12, member 2): Slc12a2<tm1Dlp>/Slc12a2<tm1Dlp> PMID:10369265
- Kcnq1 (potassium voltage-gated channel, subfamily Q, member 1): Kcnq1<tm1Apf>/Kcnq1<tm1Apf> PMID:11120752
- Fgfr1 (fibroblast growth factor receptor 1): Fgfr1<tm6Jrt>/Fgfr1<tm6Jrt> PMID:12194867

Phenotype: absent organ of Corti supporting cells
absence of the highly differentiated epithelial cells with distinctive morphological features that surround all hair cells in the organ of Corti
Identifier: MP:0004301
Synonyms: absent supporting cells of the organ of Corti
Parent terms: is a decreased organ of Corti supporting cell number
